M15.67
Homo sapiens, BloodGen3 blood transcription modules

Module aggregate: A11
Method: co-expression across 16 blood transcriptome conditions

Genes (22):
- ARAF (A-Raf proto-oncogene, serine/threonine kinase)
- B2M (beta-2-microglobulin)
- DSCAM (DS cell adhesion molecule)
- FNTB (farnesyltransferase, CAAX box, subunit beta)
- HECTD3 (HECT domain E3 ubiquitin protein ligase 3)
- HMG20B (high mobility group 20B)
- IFT122 (intraflagellar transport 122)
- LOC654155
- HS.534061
- HS.539765
- NAG18
- PCLAF (PCNA clamp associated factor)
- PIGQ (phosphatidylinositol glycan anchor biosynthesis class Q)
- PPP2R2B (protein phosphatase 2 regulatory subunit Bbeta)
- RDH5 (retinol dehydrogenase 5)
- S100A8 (S100 calcium binding protein A8)
- SPRYD3 (SPRY domain containing 3)
- SPSB3 (splA/ryanodine receptor domain and SOCS box containing 3)
- SZRD1 (SUZ RNA binding domain containing 1)
- TPT1 (tumor protein, translationally-controlled 1)
- WDR83OS (WD repeat domain 83 opposite strand)
- ZNF160 (zinc finger protein 160)
